# beta-catenin-TCF complex

Organism: Mus musculus
Source: Gene Ontology annotations
Aspect: cellular component
Evidence codes: IBA biological aspect of ancestor; IDA direct assay; IEA electronic annotation; ISO sequence orthology

A protein complex that contains beta-catenin and a member of the T-cell factor (TCF)/lymphoid enhancer binding factor (LEF) family of transcription factors.

Genes annotated directly (6):
- Bcl9 (B cell CLL/lymphoma 9): part of, IBA; IEA; ISO
- Bcl9l (B cell CLL/lymphoma 9-like): part of, IBA; ISO
- Ctnnb1 (catenin beta 1): part of, IDA PMID:20371816; IDA PMID:9488439; IEA; ISO
- Lef1 (lymphoid enhancer binding factor 1): part of, IDA PMID:20371816; IBA; ISO
- Pygo2 (pygopus 2): part of, ISO
- Tle1 (transducin-like enhancer of split 1): part of, ISO

Genes annotated directly: part of, IEA; ISO (4):
- Ldb1 (LIM domain binding 1)
- Tcf4 (transcription factor 4)
- Tle3 (transducin-like enhancer of split 3)
- Tle4 (transducin-like enhancer of split 4)

Genes annotated directly: part of, IBA (4):
Pygo1 Tcf7 Tcf7l1 Tcf7l2

Identifier: GO:1990907
Parent terms: is a RNA polymerase II transcription regulator complex
Child terms with annotated genes: beta-catenin-TCF7L2 complex (3)
